# ZNF582 (zinc finger protein 582)

Organism: Homo sapiens
Source: ChEA3 tissue library, adipose
Content: genes co-expressed with the factor in samples of this tissue

Co-expressed genes (300):
FASTKD3, MTERF3, TMCO1, MICU2, ACTR10, MRPL50, PEX12, LDAH, DNAJC28, THAP1, CAAP1, CCDC126, RBM18, ZBED8L, PUS3, ABHD10, TIPRL, RPE, RDH14, ZNF416, ARL6, MTX2, COIL, PSMA1, NKIRAS1,
GON7, MRPS35, TEFM, EID2, GLO1, DCPH1, TRIAP1, MTRES1, ZNF271P, ELMOD2, ZNF155, FASTKD1, GNPAT, RMDN2, NDUFAF4, STRAP, GSTA4, CCDC43, TIMM17A, TMEM242, MRPL1, DCLRE1A, HENMT1, RANBP6, C10orf88,
C8orf76, ALG5, MED7, GHITM, KRT10-AS1, RBBP9, SDAD1P1, MCTS1, ZCCHC10, FPGT, CETN2, MTFR1, YIPF1, PSMA4, COPS4, SLC30A6, RWDD4, PSMD10, ZNF879, COQ3, MKRN2, SCOC, BTBD1, MRPL45, IARS2,
TFB2M, RMND1, OXSM, PDCD2, RARS2, AK6, PLRG1, TOMM70, WDCP, MBLAC2, ATAD1, JKAMP, NDUFAF7, ORC5, SNRNP27, FASTKD2, GTF2E1, DDX20, SDHAF3, ABCB10, ATP6V1D, UBA3, IFTAP, PPA2, ZNF613,
ZBED8, LZIC, ACTR6, PPP1R8, LYPLA1, RTN4IP1, TMEM167A, MAD2L1BP, TRMT10A, FH, COMMD8, MAIP1, CNIH1, TRMT10C, ABRAXAS2, NIF3L1, ARMC1, RLIG1, TMEM117, MMADHC, PDSS2, PCGF6, AZI2, KYAT3, GSKIP,
MRPL44, SDHD, BCAS2, RAB4A, ANAPC13, MORN2, FAM114A2, KGD4, VPS37A, YAE1, ECI2, CLP1, NUDT5, DNAJC25-GNG10, IMMT, SLC25A46, ALG6, CNOT11, COPS3, FUNDC1, CISD1, C1D, PSMB5, UQCC6, TCAIM,
PSMC2, DAP3, MED20, LMAN2L, TM2D2, GRSF1, CCDC51, ZMPSTE24, GSPT2, PAIP1, SRP19, AK3, RAE1, MSANTD4, PFDN4, ADPRM, CUL2, SLC66A1LP, CHCHD7, MAGOHB, POLR2G, ATP6V1G1, MRPL13, ATP5PB, LAMTOR3,
SARNP, APTX, ATPSCKMT, ARL1, AASDH, MRPL15, TRAPPC2B, POLR2B, PEX7, UQCRC2, VDAC3, CMTR2, TXNDC9, NUDT15, MOCS2, CHMP2B, TFAM, RTCB, ALKBH1, OCIAD1, AAGAB, DESI2, TMX2, SHLD3, METTL13,
COMMD10, TMEM69, EIF2S1, HSF2, ABCD3, NAT1, MRPL16, SIRT4, PPP2R3C, ZNF770, PMPCB, PEX2, SPRTN, ETFRF1, ZW10, PPP1R3D, CHCHD4, ATG4A, MRPL47, SMIM13, TSFM, THOC7, ZUP1, CTD-2331H12.5, ALG2,
KLHL12, UNC50, BBS4, MSL3B, RBM45, ATP5F1C, GTPBP8, ASF1A, BET1, NCBP2, DHX32, ARL6IP5, ISCA1, TMEM126A, PGBD1, UPRT, ENOPH1, ASNSD1, OMA1, POP4, GET1, ANO10, TRAPPC13, SETD9, TCEAL1,
CIAPIN1, FAM218A, PMS2P1, ARV1, TCTN3, PNPLA8, EXTL2, JAGN1, METTL18, EEF1E1, TAF9, GLRX3, SDHAF2, COMMD3, TMED10, MIS12, TSEN15, VAMP7, DENR, KBTBD6, HSDL1, COA5, UQCRFS1, GLRX2, NDUFAF1,
ZKSCAN8P1, AASDHPPT, CYB5R1, PGRMC1, MRPS10, NUFIP1, GTF2F2, CHMP5, TIMMDC1, TIGD7, PPIL1, RFK, FBXO8, CSTF2T, ZNF354A, SELENOT, HADHB, DNAAF2, CGRRF1, ZSWIM3, AIRIM, SF3B6, GIN1, RP11-111K18.1, ARMCX5
